GO term: response to actinomycin D
Species: Rattus norvegicus
Database: Gene Ontology annotations
Description: Any process that results in a change in state or activity of a cell or an organism (in terms of movement, secretion, enzyme production, gene expression, etc.) as a result of an actinomycin D stimulus.
Identifier: GO:0072716
Parent terms: is a response to antibiotic; is a response to nitrogen compound; is a response to oxygen-containing compound
Child terms with annotated genes: cellular response to actinomycin D (2)
Aspect: biological process
Evidence codes: ISO sequence orthology

Genes annotated directly (1):
- Kat7 (lysine acetyltransferase 7): involved in, ISO

Further genes annotated to more specific terms (2):
Gfer, Tp53
